Organism: Homo sapiens
Source: ChEA3 tissue library, liver
Content: genes co-expressed with the factor in samples of this tissue

Co-expressed genes (300):
DPP6, ZNF688, MYO3B, RP5-928E24.4, GDPGP1, SHOX, IL5RA, RP11-113I24.1, KIAA1210, RP11-154D6.2, CDKL1, CD3G, U2AF1L4, PCDHB1, SLC60A2P1, ZNF333, RP11-350G24.2, CTD-2062F14.2, EYA1, HTATSF1P1, FAM110D, RPGRIP1, SYT14, GABBR2, CELF5,
PPIL6, RP11-354K4.1, RP5-994D16.11, CSF2RA, LMO3, SIX3, MYOG, CRB1, HMGN1P14, RP11-93O17.2, TNFSF13B, UBTFL9, TIMM50, CPEB1, GJD2, RP11-43P5.1, ZNF66, MTHFD2P1, DNAJB5P1, LLNLF-187D8.1, TRIM72, ADRB1, MSX1, RNASEH2B, BCDIN3D,
PPM1N, KXD1, CACNA1A, CCR4, ANKRD13D, GPR85, NEK8, AC083899.1, SLC26A4, GCM1, RP11-358L22.2, USF1, ZNF280B, LYPD4, SLITRK2, SFI1, PCNX2, TNIP3, ELAVL3, FAM76A, RP4-569D19.5, RPS3AP46, C16orf54, DCLRE1C, RPS2P45,
SCRG1, CFAP157, ZNF284, GBP1P1, CNR2, LRRC37A, RAD51C, RP11-820K3.2, CYCSP35, RP11-435I10.5, SERAC1, CHST5, RBFOX3, RAD52, OR7E148P, EFR3B, C10orf67, UBTFL11, GRIA4, EMX2, KCNJ3, CTD-2299E8.1, RPL7AP64, FGF8, BROX,
ALG14, RP11-503N18.5, PDGFA, DCUN1D3, KLLN, TOX4, FAM110B, WNT3, KCNMB1, AC003002.6, SCUBE1, RSRC1, SLITRK4, SPMIP8, SLC25A48, RAB12, RBM14-RBM4, KAT7, CYP2T3P, GPATCH2, TRIML2, TNFRSF13C, RP11-112L18.1, CNKSR2, PLB1,
CDC42SE1, TDRD12, FGF18, ZNF285, DLX6, ZNF70, TBR1, GRM3, STK31, KRTAP5-4, RNASEH1, KCNA4, RP11-344N17.6, AC091493.1, RP5-1121H13.1, AC009506.2, RP11-451G4.2, RP5-1106H14.1, HAUS5, TRIM41, AC104297.1, PARD6B, PSG2, NEUROD1, BTBD9,
RP11-346J10.3, ERHP1, RP11-451O18.1, OR7E55P, DDX43P1, FKBP9P1, RP11-473P24.2, MTCYBP15, AC073055.2, RP11-552E4.3, KLHL30, RP5-862P8.3, PIGX, FAF2P1, RPL3, KB-1247B1.1, SUMO2P6, RP11-308D16.1, RPL23A, PGBD4, RP11-185O21.1, ARHGAP44, ATP5PBP7, ZNF268, RBMXL3,
ANKS1B, AFG3L2P1, RP11-708H21.1, SPATA17, MAPK6P4, RP11-540D14.8, SENP2, C19orf44, RP11-584P21.4, USP27X, CD47, DBX1, TRO, BLTP3A, RP11-54I5.1, CCNDBP1, ZDHHC15, CH17-125A10.1, MIR9-1HG, RHD, RP3-468K18.5, CBLIF, AICDA, CTD-2033A16.2, PUS1,
RP11-612J15.3, DPPA4, ZNF26, SUZ12P1, MAGED4, RBM22P2, RPL34P18, NOP56, DAAM1, MS4A2, FBXL17, ABC7-42418200C9.1, NOP58, RP3-468K18.7, RP11-146N23.1, PRSS55, MAB21L1, NABP1, VDAC1P6, VAMP2, RPS6KA6, SAG, H3C9P, NTNG1, PTGIR,
STAG2, WBP1, SPPL2B, ME2, ZNF578, RP3-425C14.7, CACNA1D, RP11-179A10.2, RP11-701H24.9, C9orf78, CEP83, ATP4A, RPL9P16, AC008686.1, PLCE1, RBX1, SMARCC2, KB-1980E6.2, KCNK16, RPL6P21, RP11-44M6.3, RPS6P7, PPIAL4G, HINT3, RP11-537I16.2,
THEM7P, AC004386.4, SLU7, RP11-420K10.1, NOP53, RP11-347J14.4, ATP8A2, BTN3A2, RIPPLY3, NPM1P46, SRGAP2B, GRM7, SYCP3, PRRT2, PAX5, AC006509.7, CYB5D2, BAP1, RPSAP63, CTC-479C5.12, ZSWIM1, NXPE1, EIF1AXP2, KB-1592A4.16, ZNF778,
PTCHD3P3, CTD-2369P2.10, MIR1199, ARHGEF40, PHB2, NCALD, TPTE2P2, RPSAP48, SNHG33, PEAK3, IRF3, CFAP107, RP11-477G18.1, RP11-1018J11.1, TIAL1, RP11-628J14.1, FABP2, BTF3L4P1, ZRSR2, ZNF320, HNRNPA1P54, MTND1P8, CSKMT, FERMT3, DLGAP1

Transcription factor: ZNF414 (zinc finger protein 414)
